PFOCR Pathway Figure Associations 2024
Organism: Homo sapiens
Source: Harmonizome
Sets of genes/proteins extracted from pathway figures in research publications using optical character recognition, updated for 2024

IRF3, MYD88, RNASEL, TLR3, TLR9, TRAF6 (PMC2835842__F1; HSV-1-mediated antagonism of TLR-dependent, anti-viral pathways (Pathway Figure Optical Character Recognition, ))
ATM, E2F1, E2F2, WEE1 (PMC2808051__F20; Reversible phosphorylation regulation of the cell cycle (Pathway Figure Optical Character Recognition, ))
LIG1, LIG3, XPA, XPC (PMC3064843__F5; DNA Repair Deficiency and Neurological Disease (Pathway Figure Optical Character Recognition, ))
PDK1, PTEN, RHEB, TSC1, TSC2 (PMC3124126__F1; Molecular signaling cascades which normally control mTORC1 activity and may become dysregulated in B-cell lymphomas leading to aberrant mTORC1 signaling activation (Pathway Figure Optical Character Recognition, ))
EGFR, MTOR, PTEN (PMC2886330__F1; Simplified diagram of the two major pathways affected by EGFR-mediated signaling in malignant glioma cells (Pathway Figure Optical Character Recognition, ))
SMAD3, SMAD4, TGFBR1 (PMC3086210__F9; NH2-terminal Propeptide of Type I Procollagen Acts Intracellularly to Modulate Cell Function (Pathway Figure Optical Character Recognition, ))
COMT, DBH, DDC, MAOA, PAH, TH (PMC2947794__F1; Examination of Association to Autism of Common Genetic Variation in Genes Related to Dopamine (Pathway Figure Optical Character Recognition, ))
ECE1, ECE2, EDN1, FURIN (PMC2974943__F2; Intracellular signaling pathway within cranial neural crest cells mediated by endothelin-1 (Edn1) (Pathway Figure Optical Character Recognition, ))
ALX1, ETS1, MB (PMC3045531__F9; Snail repressor is required for PMC ingression in the sea urchin embryo (Pathway Figure Optical Character Recognition, ))
DKK1, GSK3B, SFRP5, TNF, WNT10B, WNT5B (PMC2709272__F1; Wnt/Beta-catenin signaling in adipogenesis and metabolism (Pathway Figure Optical Character Recognition, ))
MLST8, MTOR, PTEN, RHEB, TSC1, TSC2 (PMC3108692__F1; Mammalian target of rapamycin (mTOR) network (Pathway Figure Optical Character Recognition, ))
EGF, EGFR, LPA (PMC3193407__F1; NFKB activation by the canonical pathway (Pathway Figure Optical Character Recognition, ))
MYD88, SRC, TLR4, TRAF6 (PMC3169732__F6; Schematic diagram illustrating the proposed signaling pathway involved in cigarette smoke extract-induced increase in expressions of inflammatory genes in airway smooth muscle cells (Pathway Figure Optical Character Recognition, ))
IRF3, MYD88, TLR4 (PMC3051174__F3; TLR4 signaling - a converged immune response pathway for hemorrhagic shock and septic shock (Pathway Figure Optical Character Recognition, ))
ATF2, CDCP1, EGF, EGFR, SPHK1, SRC (PMC2752832__F7; Scheme for up-regulation of the PAI-1 gene by EGF in glioblastoma (Pathway Figure Optical Character Recognition, ))
ATF4, ATF6, TRAF2, XBP1 (PMC3132612__F2; The major signal transduction pathway in the ER stress response (Pathway Figure Optical Character Recognition, ))
DR1, FGF19, FGFR4, HNF4A (PMC2739756__F3; FXR regulation of enterohepatic circulation of bile acid (Pathway Figure Optical Character Recognition, ))
CAT, FTL, MAF, OGT, UBB (PMC3065471__F3; Discovery of Molecular Mechanisms of Traditional Chinese Medicinal Formula Si-Wu-Tang Using Gene Expression Microarray and Connectivity Map (Pathway Figure Optical Character Recognition, ))
AKT1, AKT2, INS, PDK1, PDK2, PTEN (PMC2724105__F2; The postreceptor insulin signaling pathway and insulin-independent 5'-adenosine monophosphate kinase (AMPK) beginning from insulin binding to its receptor to GLUT4 translocation via vesicular trafficking (Pathway Figure Optical Character Recognition, ))
GATA3, GFI1B, NOTCH1 (PMC3067813__F7; Model of proposed HEB, GATA3, and Notch1 interactions (Pathway Figure Optical Character Recognition, ))
AMT, DLD, GCSH, GLDC (PMC3034442__F3; Glycine synthesis and degradation (Pathway Figure Optical Character Recognition, ))
CD40, CRADD, FAS, FASLG (PMC2898064__F10; Views of predicted functional interactions (Pathway Figure Optical Character Recognition, ))
FYN, GRB2, LAT, LAT2, LYN, SYK (PMC2838378__F1; Simplified schematic of the IgE receptor (FcERI) signaling pathway (Pathway Figure Optical Character Recognition, ))
RAE1, RPS21, TOMM34, UBE2C, VAPB (PMC3031497__F7; Amplification of the 20q Chromosomal Arm Occurs Early in Tumorigenic Transformation and May Initiate Cancer (Pathway Figure Optical Character Recognition, ))
ADA, RASAL1 (PMC3169997__F1; Epithelial cell cycle arrest in G2/M and epigenetic changes in fibroblasts coordinately promote kidney fibrosis (Pathway Figure Optical Character Recognition, ))
BMP2, CDC42, RAC1, RHOA (PMC2824626__F1; Pathway for cholesterol synthesis from 3-hydroxy-3-methylglutaryl coenzyme A (HMG CoA) by HMG CoA reductase and its inhibition by statins (Pathway Figure Optical Character Recognition, ))
APAF1, ATM, BAX, BCL2 (PMC3167888__F6; Cytolethal distending toxin: a conserved bacterial genotoxin that blocks cell cycle progression, leading to apoptosis of a broad range of mammalian cell lineages (Pathway Figure Optical Character Recognition, ))
ATM, C5, C6, MAL (PMC2707344__F4; Metabolic implication of leaf mitochondria during water stress (Pathway Figure Optical Character Recognition, ))
SMAD2, SMAD3, SMAD4 (PMC2857646__F1; Schematic of the TGFB signaling pathway (Pathway Figure Optical Character Recognition, ))
EGFR, INSR, KRAS (PMC2880454__F1; Targeting the cancer kinome through polypharmacology (Pathway Figure Optical Character Recognition, ))
